GO term: chaperone-mediated autophagy translocation complex
Species: Mus musculus
Database: Gene Ontology annotations
Description: A lysosomal membrane protein complex that enables the translocation of a target protein across the lysosomal membrane as part of chaperone-mediated autophagy.
Identifier: GO:0061742
Synonyms: CMA translocation complex
Parent terms: is a membrane protein complex; part of lysosomal membrane
Aspect: cellular component
Evidence codes: ISO sequence orthology; ISS sequence or structural similarity

Genes annotated directly (1):
- Lamp2 (lysosomal-associated membrane protein 2): part of, ISO; ISS
